Organism: Homo sapiens
Source: GenCC gene-disease validity submissions

Genes (1):
- RNU7-1 (RNA, U7 small nuclear 1): moderate (autosomal recessive, Illumina) PMID:33230297 PMID:33230301; strong (autosomal recessive, Labcorp Genetics (formerly Invitae)) PMID:33230297 PMID:35320431; strong (autosomal recessive, PanelApp Australia) PMID:33230297

Disease: Aicardi-Goutieres syndrome 9
Identifier: MONDO:0030362
